microRNA set: CLOCK-BMAL transcription complex (GO:1990513)
Species: Mus musculus
Database: miEAA, GO Annotations indirect mature

microRNAs (8):
mmu-miR-142a-3p, mmu-miR-27b-3p, mmu-miR-19b-3p, mmu-miR-425-5p, mmu-miR-155-5p, mmu-miR-324-3p, mmu-miR-15a-5p, mmu-miR-9-5p
